Organism: Homo sapiens
Source: Enrichr library Rummagene signatures
Set type: gene sets mined from supplementary tables of open-access papers
Resource: https://rummagene.com/

Labelled up (1596):
AARS1, ABCA2, ABCB6, ABCG2, ABHD17B, ACACA, ACAT2, ACBD5, ACER3, ACSL1, ACSS2, ACTL6A, ACVR2B, ACYP2, ADA, ADAM10, ADAM32, ADAMTSL2, ADAT1, ADGRA3, ADIPOR2, ADORA2A, ADSS2, AFG1L, AFMID,
AGAP1, AGGF1, AGO2, AGO3, AGTPBP1, AHSA1, AIF1L, AIMP1, AK2, AKAP7, AKNAD1, AKTIP, ALAD, ALG10, ALG10B, ALG12, ALG2, AMER2, AMFR, ANAPC16, ANGPT2, ANKIB1, ANKRD12, ANKRD13B, ANKRD23,
ANKRD37, ANKRD40, ANKRD40CL, ANKZF1, ANLN, ANO4, ANP32B, ANXA2R, AOAH, AP3B1, APC, APLN, APLP1, APOC1, AQP1, AR, ARAP1, ARAP2, ARHGAP11A, ARHGAP22, ARHGAP23, ARHGAP5, ARHGAP9, ARHGEF10, ARHGEF37,
ARL6IP6, ARMC6, ARRDC2, ARSA, ASAP2, ASCC1, ASIC3, ASPA, ASPDH, ASPHD1, ASPNAT, ASXL2, ATAD3A, ATAD3B, ATAD3C, ATE1, ATG4B, ATG4C, ATM, ATOSA, ATP10B, ATP11A, ATP2C2, ATP8A1, ATPSCKMT,
AZGP1, B3GAT3, B4GALNT4, BANP, BARD1, BAZ1A, BAZ1B, BBS9, BCAS1, BCCIP, BCL2L11, BDH2, BEST1, BFAR, BHLHE41, BIN1, BIN2, BOD1L1, BOK, BORCS6, BPTF, BRCA1, BRD7, BRMS1, BTBD7,
BTBD8, BUB3, C1GALT1, C1GALT1C1, C1QTNF9, C1QTNF9B, C3, CA14, CA2, CAB39L, CABYR, CADM4, CAPN2, CAPN3, CARF, CASC3, CBFB, CBS, CBX3, CCDC110, CCDC136, CCDC146, CCDC148, CCDC25, CCDC69,
CCDC7, CCDC77, CCDC88A, CCDC90B, CCDC91, CCL2, CCNA2, CCNE2, CCNQ, CCP110, CD22, CD34, CD82, CD83, CDC14B, CDC14C, CDC42BPA, CDC42EP1, CDC42EP2, CDH19, CDH20, CDH26, CDK18, CDK19, CDK5RAP2,
CDK6, CDK8, CDKL2, CDKL3, CDKN2C, CDR2L, CDYL, CEACAM1, CEACAM21, CEACAM5, CEACAM6, CEACAM7, CECR2, CENPI, CENPN, CENPO, CEP104, CEP128, CEP152, CEP350, CEP70, CEP85, CERK, CERS1, CERS4,
CFAP410, CFAP53, CFAP68, CFDP1, CGA, CGN, CHAC2, CHCHD5, CHD2, CHD4, CHD7, CHDH, CHGA, CHI3L1, CHMP7, CHN2, CHORDC1, CHRM5, CHRNA5, CHST5, CHST6, CHUK, CHURC1, CIAO2A, CIAO2B,
CILK1, CIPC, CKLF, CKS2, CLASRP, CLCA4, CLCN4, CLCN7, CLDN9, CLDND1, CLIP2, CLIP4, CLMN, CLN6, CLN8, CMC1, CMPK1, CMTM1, CNDP1, CNGA4, CNKSR1, CNKSR3, CNOT11, CNTN2, CNTNAP4,
CNTRL, COBL, COL9A2, COLGALT2, COX20, COX5B, COX8C, CPA2, CPM, CPNE2, CPOX, CPPED1, CPQ, CPSF2, CPSF3, CRB2, CREB5, CREBRF, CRHBP, CRTC2, CRY1, CRYAB, CRYBG3, CRYZ, CRYZL1,
CSF1, CSF2RA, CSGALNACT2, CSPP1, CSRP1, CTNNA3, CTNS, CTPS1, CUTC, CXCR4, CYB5R2, CYP20A1, CYP27A1, CYP2A13, CYP2A6, CYP2A7, CYP2J2, CYP51A1, CYSLTR2, CYTH1, DBI, DCAF17, DCUN1D1, DCUN1D4, DCUN1D5,
DDB2, DDIT3, DDIT4L, DDX19A, DDX55, DEFB118, DENND11, DEPTOR, DEXI, DFFA, DGKD, DHCR24, DHCR7, DHRSX, DHX15, DHX37, DICER1, DIP2B, DIP2C, DIPK1C, DIS3L, DLAT, DLC1, DLG1, DLL1,
DMRT3, DNA2, DNAJB1, DNAJB2, DNAJB6, DNAJC2, DNAJC21, DNAJC28, DNHD1, DNM2, DNM3, DNMT1, DOCK1, DOCK10, DOCK5, DONSON, DOT1L, DPP9, DPY19L1, DPYSL5, DRC8, DRC9, DSCAML1, DSCC1, DSEL,
DST, DTD2, DUSP10, DUSP7, DYNC1LI2, DYSF, EEIG1, EFCAB14, EFHD1, EGF, EHMT1, EID3, EIF3E, EIF5, EIF5B, ELAPOR2, ELAVL3, ELF2, ELMOD3, EMC2, EME1, EML2, EMSY, ENDOU, ENO3,
ENOX1, ENOX2, ENPP2, ENPP4, EPB41L4A, EPCAM, EPHX1, EPM2A, EPN2, EQTN, ERBB3, ERBIN, ERMN, ERMP1, ESCO1, ESF1, ETV4, EVI2A, EVI2B, EVI5, EXOC5, EXOSC1, EYA4, FA2H, FABP6,
FAIM, FAM107B, FAM124A, FAM13B, FAM161A, FAM171A1, FAM177A1, FAM185A, FAM217B, FAM219A, FAM221A, FAM53B, FAN1, FANCB, FANCC, FANCL, FASN, FASTKD1, FBXL4, FBXO15, FBXO2, FBXO45, FBXW4, FCHO1, FDFT1,
FEM1A, FEZ1, FGF1, FGFR2, FHDC1, FIGN, FIGNL1, FIS1, FJX1, FLVCR1, FMNL2, FNIP1, FNTA, FOXN2, FOXO4, FOXRED2, FRAT1, FRMD4B, FRMD5, FRYL, FSHB, FTH1, FTSJ1, FTSJ3, FUT8,
FXR1, FZD8, GAB1, GAB2, GAB4, GABPA, GABPB1, GABRQ, GABRR2, GAL3ST1, GALK2, GALNT6, GALNTL5, GANC, GAR1, GAREM2, GAS2, GATM, GCA, GCLM, GDF11, GHRH, GIN1, GIPR, GJB1,
GKAP1, GLDN, GLRA1, GLTP, GMFB, GOLGA4, GOLGA7, GPAT4, GPATCH1, GPATCH4, GPER1, GPR108, GPR37, GPR85, GPRC5B, GPSM2, GPT2, GREB1L, GREM1, GREM2, GRIN2C, GRK4, GRM3, GSTT1, GSTZ1,
GTF2E1, GTF3A, GTF3C5, GTPBP6, GXYLT2, GZF1, H2AZ2, HAPLN2, HARBI1, HAT1, HAUS6, HBP1, HBS1L, HDAC11, HDDC2, HEATR5A, HENMT1, HHIP, HIBADH, HID1, HIGD1B, HILPDA, HINT3, HIP1, HIP1R,
HIPK2, HLA-DRB1, HLA-DRB3, HLA-DRB4, HLA-DRB5, HMBOX1, HMBS, HMGB3, HMGN3, HMGN5, HNRNPH3, HOOK3, HP, HPR, HPS4, HPS6, HSD11B1, HSD17B3, HSPA1A, HSPA1B, HSPA1L, HSPA2, HSPA4, HTATIP2, HYCC1,
HYLS1, ICE2, ICOSLG, IFFO2, IFIH1, IFIT2, IFRD1, IGIP, IGLON5, IKZF5, IL17RB, IL1RAPL1, INF2, ING5, INPP1, INPPL1, INSR, INTS1, INTS7, INTS8, INVS, IP6K3, IPO13, IQGAP1, IQUB,
IRAK2, IRF8, ISOC1, ISY1, ISY1-RAB43, ITCH, ITGA2, ITGB3BP, ITGB8, ITPKB, IVNS1ABP, IWS1, JADE3, JAKMIP2, JAKMIP3, JMJD6, KANK1, KANSL2, KATNBL1, KAZN, KBTBD2, KCNE4, KCNH8, KCNJ10, KCNJ2,
KCNJ9, KCNMB4, KCNN3, KCNRG, KCTD11, KDM1B, KDM3A, KDSR, KEAP1, KEL, KIAA0930, KICS2, KIF13A, KIF13B, KIF1B, KIF1C, KIF21A, KIF2A, KIF5A, KIF5B, KIF5C, KIF6, KIR2DL1, KIR2DL2, KIR2DL3,
KIR2DL4, KIR2DL5A, KIR2DL5B, KIR2DP1, KIR2DS1, KIR2DS2, KIR2DS3, KIR2DS4, KIR2DS5, KIR3DL1, KIR3DL2, KIR3DL3, KIR3DP1, KIR3DS1, KIZ, KLF15, KLHDC1, KLHL1, KLHL21, KLHL32, KLHL4, KLHL5, KLK14, KLK6, KNOP1,
KNSTRN, KPTN, KRCC1, KRI1, KRTAP9-2, KRTAP9-3, KRTAP9-4, KRTAP9-6, KRTAP9-7, KRTAP9-8, KRTAP9-9, KTN1, L3MBTL4, LACC1, LACTB2, LAGE3, LAMB3, LAMP2, LARP6, LARP7, LAYN, LCMT2, LCOR, LCORL, LDB3,
LDLR, LEAP2, LEO1, LGI3, LGR5, LHPP, LIFR, LIMCH1, LIPA, LIPE, LIPT1, LLGL1, LMTK1, LPAR1, LPCAT2, LPL, LRCH4, LRP2, LRP4, LRRC1, LRRC31, LRRC63, LRRCC1, LSM6, LSMEM1,
LSS, LTV1, LYAR, LYG1, LYPLA1, LYPLAL1, LYRM1, LYSMD1, LZIC, MACF1, MAD2L1, MAG, MAGEL2, MAL, MAN2A1, MAN2A2, MANBA, MAP1LC3B, MAP1LC3B2, MAP3K11, MAP4K4, MAP4K5, MAP6D1, MAP7, MAPK7,
MAPKAPK3, MATN2, MBP, MBTD1, MC1R, MCF2L, MCM7, MCUR1, MED11, MEGF10, MEGF9, MEIS1, METTL1, METTL25, METTL5, MFAP3L, MFSD11, MGA, MGME1, MIB1, MICA, MICALL2, MICB, MID1IP1, MIEF1,
MIER3, MIGA1, MIGA2, MINAR1, MINDY1, MINDY2, MIS12, MITD1, MIX23, MLKL, MND1, MOB3B, MOBP, MOG, MORC3, MOSPD2, MPC1, MPHOSPH10, MPPE1, MRPL22, MRPL46, MRPL48, MRPL52, MRPS12, MRPS18C,
MRPS35, MRPS6, MSANTD2, MSANTD4, MSH6, MST1, MST1L, MT1X, MT2A, MT4, MTCL2, MTERF1, MTFR1, MTHFD2L, MTHFS, MTIF2, MTIF3, MTMR10, MTMR14, MTOR, MTSS2, MTURN, MTUS1, MVB12B, MYBL1,
MYLIP, MYO1E, MYO5B, MYO9B, MYOT, MYRF, MYRFL, MYRIP, NAA15, NAA16, NAA38, NACC2, NAIF1, NAP1L1, NAP1L4, NARS2, NASP, NCAPD2, NCAPD3, NCKAP5, NDE1, NDP, NDUFS2, NEB, NEFH,
NEK1, NEK7, NEO1, NFASC, NFATC2, NFATC3, NFIB, NFKB1, NFKBIB, NFYA, NFYB, NGDN, NGFR, NINJ2, NIPA1, NIPAL3, NIPAL4, NKX2-2, NMNAT1, NOAZFP, NOB1, NOC3L, NOL7, NOL8, NOP14,
NOP16, NPC1, NPHS2, NQO1, NR0B1, NR1H4, NRIP2, NSMCE4A, NSRP1, NTAN1, NTAQ1, NUBPL, NUP58, NUPR1, NXPE3, OARD1, OBP2A, OBP2B, ODAD3, OGFOD2, OLIG1, OLIG2, OLR1, OMA1, OR10H1,
OR10H2, OR10H5, OR2J1, OR2J2, OR2J3, OR2K2, OR7A10, OR7A17, OR7C1, OR7C2, ORAI2, OSBPL2, OSGEPL1, OTUD4, OTUD6B, OTUD7B, OTULIN, OXNAD1, P2RX7, P2RY12, P3H2, PABIR2, PACC1, PADI2, PALM2AKAP2,
PALS1, PAN2, PAPOLA, PAPSS1, PAQR4, PAQR6, PARP16, PARVG, PAXBP1, PCCA, PCDH10, PCDH17, PCDH9, PCF11, PCLAF, PCP4, PCSK6, PDE1C, PDE4B, PDE6B, PDE8A, PDE9A, PDGFA, PDIK1L, PDZD8,
PEDS1, PEDS1-UBE2V1, PEG10, PELI2, PELI3, PES1, PEX2, PEX5, PEX5L, PFDN2, PFKFB3, PFKP, PGAM2, PHACTR3, PHACTR4, PHC3, PHF19, PHF21A, PHGDH, PHLDA3, PHLDB1, PHLPP1, PHYH, PICALM, PIEZO2,
PIGC, PIGU, PIGV, PINX1, PIP4K2A, PIR, PIWIL4, PKIB, PKP4, PLA2G10, PLA2G4C, PLA2G6, PLAAT3, PLCG1, PLCL1, PLD1, PLD5, PLEKHA7, PLEKHB1, PLEKHG3, PLEKHH1, PLEKHM1, PLEKHM2, PLIN3, PLOD2,
PLOD3, PLPP2, PLXNB1, PLXNB3, PLXND1, PMCH, PMCHL1, PMCHL2, PMM2, PMS1, PNN, PNO1, PNPLA3, PNPLA6, PNPT1, POC1B, POFUT4, POGK, POLA1, POLDIP3, POLG2, POLI, POLR2I, POLR3G, POMT2,
POPDC1, POPDC3, POU3F2, PPARA, PPFIBP2, PPID, PPIL4, PPM1B, PPP1CC, PPP1R15B, PPP1R21, PPP2CB, PPP2R3A, PPP2R3C, PPP2R5A, PPRC1, PPTC7, PRDM4, PRELID2, PREX1, PRIM1, PRIMA1, PRKCQ, PRKD1, PRKX,
PRKY, PRMT2, PRMT3, PROX1, PRPF18, PRPF38B, PRPSAP2, PRR5L, PRRG1, PRRG2, PRUNE2, PSAT1, PSEN1, PSG1, PSG3, PSG4, PSG6, PSG7, PSG8, PSG9, PSMC3IP, PSMD4, PSME3IP1, PSMG3, PSPH,
PTGES3, PTP4A2, PTPN11, PTPRD, PTPRK, PUM3, PUS7, PXK, PYGO2, QDPR, QKI, QRICH2, QSOX2, R3HCC1L, RAB29, RAB39B, RAB3IP, RAB42, RAB9A, RABEP1, RAD1, RAD51B, RAD52, RALGDS, RALGPS1,
RAP1A, RAP1GDS1, RAPGEF3, RAPGEF5, RARS1, RASGRP3, RASSF2, RBBP8, RBL1, RBM17, RBM28, RBP7, RCBTB1, RCVRN, RDX, RELA, RENBP, REPS2, RET, REXO4, RFC4, RFTN2, RGCC, RGS9BP, RHBDD1,
RHBDL2, RHOBTB1, RHOQ, RILPL1, RIPK1, RMND5A, RNASEH1, RNASEH2B, RNASET2, RND2, RNF114, RNF125, RNF13, RNF130, RNF141, RNF168, RNF169, RNF213, RNF214, RNF220, RPAP2, RPL13, RPL22, RPL27A, RPP25L,
RPRD1A, RPS19BP1, RPS27A, RPS27L, RPS6KA4, RPS6KA5, RRS1, RSF1, RSPO3, RTKN, RTL9, RTTN, RYBP, SACS, SAFB2, SALL1, SAMD13, SAMD4A, SANBR, SAP30L, SAR1B, SASH1, SASS6, SAXO1, SC5D,
SCD, SDCCAG8, SECISBP2L, SELENOP, SEMA4D, SEMA7A, SENP2, SENP6, SEPSECS, SERAC1, SERPINA5, SERPINB9, SERTAD2, SETD2, SF3B2, SFMBT2, SFRP1, SGCG, SGMS1, SGO2, SH3BGR, SH3BP4, SH3GL3, SH3KBP1, SH3PXD2B,
SH3TC2, SHC4, SHKBP1, SHPK, SHPRH, SHROOM4, SHTN1, SIK3, SIPA1, SIRT1, SIRT2, SKA2, SLAIN1, SLC12A2, SLC17A6, SLC18A3, SLC22A15, SLC24A2, SLC25A1, SLC25A13, SLC25A16, SLC25A26, SLC25A48, SLC27A1, SLC27A6,
SLC29A3, SLC30A1, SLC30A4, SLC30A6, SLC35D2, SLC35D3, SLC35E4, SLC36A4, SLC37A2, SLC38A9, SLC39A11, SLC43A3, SLC44A1, SLC45A3, SLC4A11, SLC5A11, SLC5A3, SLC5A6, SLC61A1, SLC6A12, SLC6A9, SLC7A1, SLC7A6OS, SLC9A9, SLCO1A2,
SLCO3A1, SLF2, SLTM, SMAD7, SMARCC1, SMC4, SMC6, SMG5, SMG9, SMIM5, SMU1, SMYD2, SMYD5, SNAP23, SNRNP35, SNRNP48, SNX16, SNX19, SNX25, SNX27, SNX30, SNX6, SOCS4, SOCS6, SORCS2,
SOS2, SOX10, SP110, SPACA6, SPACDR, SPAG8, SPAG9, SPART, SPAST, SPATA13, SPATA6, SPDL1, SPECC1, SPECC1L, SPEF1, SPIRE1, SPOCK3, SPRED1, SPRING1, SPRTN, SPSB1, SQLE, SRA1, SRCIN1, SREBF1,
SRFBP1, SRPK3, SSB, SSH2, SSNA1, SSU72, ST18, ST7L, ST8SIA1, STAG3, STAMBP, STARD10, STARD13, STARD9, STEAP1, STEAP1B, STIL, STIP1, STK39, STK4, STOX2, STPG4, STX4, STXBP3, SUN2,
SUPT3H, SURF1, SUZ12, SVIP, SWT1, SYAP1, SYCE2, SYNDIG1, SYNE3, SYNJ2, SYT2, SYT9, SYTL2, TACR3, TADA2A, TAF12, TAF13, TAF3, TAF7, TAFA4, TANGO2, TARS1, TARS3, TASOR, TBC1D12,
TBC1D2, TBC1D31, TBC1D9B, TBCEL, TBL1X, TBL1Y, TBX6, TCEAL9, TCEANC2, TCFL5, TCP11L2, TDO2, TDRD3, TDRD7, TECPR2, TESK2, TEX30, TEX47, TF, TFAM, TFAP4, TFDP2, TFEB, TFPT, TGFA,
TGFB3, THAP2, THBS2, THEMIS, TIAM1, TIGD2, TIMELESS, TIMM10B, TIMM21, TIMM8B, TIPIN, TJAP1, TKT, TLE4, TLK2, TLL2, TLR7, TMC6, TMC7, TMCC1, TMCC2, TMCC3, TMEFF2, TMEM116, TMEM119,
TMEM165, TMEM170A, TMEM184B, TMEM185B, TMEM192, TMEM243, TMEM255A, TMEM260, TMEM63A, TMEM64, TMEM74, TMF1, TMTC2, TMTC4, TMX1, TMX2, TNFAIP6, TOGARAM1, TOMM40L, TOP1MT, TOP3B, TOPORS, TP53INP2, TP53TG5, TPCN1,
TPD52L1, TPRN, TRAF3IP3, TRAK2, TRAPPC10, TRIL, TRIM2, TRIM41, TRIM52, TRIM59, TRIM8, TRIP10, TRMT10A, TRMT13, TRPC4, TRPM6, TRPV1, TRPV3, TRPV5, TSEN15, TSGA10, TSPAN15, TSR1, TSSK6, TTC1,
TTC23, TTC32, TTC39A, TTI2, TTL, TTLL7, TTLL9, TTYH2, TUBD1, TULP4, TXNDC9, TYK2, TYMS, UAP1L1, UBAC1, UBE2D2, UBE2F, UBE2G1, UBE2J2, UBE3D, UBL3, UBTD2, UBXN2A, UGT8, UHMK1,
UIMC1, ULBP1, ULBP2, ULBP3, UNC5B, UPRT, UQCRB, URI1, USE1, USP21, USP27X, USP31, USP32, USP38, USP40, USP45, USP54, USP6, UTP14A, UTP14C, UTP18, VAMP1, VASH1, VEGFA, VPS37A,
VRK1, VRK2, WAPL, WASHC4, WASHC5, WBP4, WDFY3, WDR20, WDR44, WDR45B, WDR59, WDR64, WDR83, WDR89, WDSUB1, WHRN, WNK1, WNK3, WSCD1, XPNPEP3, XPO1, XRCC2, YES1, YKT6, YPEL2,
ZBTB1, ZBTB14, ZBTB20, ZBTB35, ZBTB37, ZBTB39, ZBTB44, ZBTB5, ZC3H10, ZC3H11A, ZC3H11B, ZC3H12C, ZC3H6, ZCCHC2, ZCCHC24, ZCCHC7, ZDHHC11, ZDHHC11B, ZDHHC20, ZEB2, ZFAND4, ZFP14, ZFP2, ZFP3, ZFP37,
ZFP41, ZFP62, ZFP90, ZFYVE19, ZHX2, ZKSCAN5, ZMYND11, ZMYND8, ZNF106, ZNF121, ZNF143, ZNF146, ZNF160, ZNF182, ZNF2, ZNF202, ZNF22, ZNF239, ZNF24, ZNF266, ZNF267, ZNF276, ZNF281, ZNF292, ZNF318,
ZNF32, ZNF347, ZNF366, ZNF394, ZNF397, ZNF398, ZNF408, ZNF420, ZNF426, ZNF45, ZNF451, ZNF471, ZNF473, ZNF48, ZNF493, ZNF511, ZNF536, ZNF557, ZNF558, ZNF561, ZNF562, ZNF583, ZNF600, ZNF605, ZNF607,
ZNF608, ZNF644, ZNF646, ZNF652, ZNF664, ZNF665, ZNF670, ZNF672, ZNF704, ZNF706, ZNF710, ZNF800, ZNF830, ZNF836, ZNF841, ZNF846, ZNF880, ZRSR2, ZRSR2P1, ZSCAN21, ZZZ3

Gene list: PMC4149353-pone.0102909.s002.xlsx-Cortex DLB UP-Symbol
Study: PMC4149353
